Set: Nasal polyposis familial
Species: Homo sapiens
Database: Enrichr library Rare Diseases AutoRIF ARCHS4 Predictions
Set type: genes associated with a disease
Resource: https://amp.pharm.mssm.edu/geneshot/

Genes (200):
ACSL1, ADA2, ADGRE2, ADORA2A, ADPRH, AMPD3, ANXA11, AOAH, AP5B1, APOBR, APOL6, AQP9, ARAP1, ARHGAP27, ARHGAP31, BCL3, C1QA, C1QC, C5AR1, CASP4, CASP5, CCR1, CCR5, CCRL2, CD274,
CD4, CD40, CD68, CEBPB, CHMP4B, CMPK2, CREG1, CTSH, CTSS, CTSZ, CXCL16, CYBA, CYBB, CYTH1, CYTH4, DHX58, DRAM1, DTX3L, EFHD2, EHBP1L1, EHD1, ELF4, ELL, EMILIN2, EPSTI1,
FCER1G, FCGRT, FGR, FLVCR2, FOSL2, FTL, GBP2, GNAI2, GPR132, GPR84, GRAMD1A, GRN, HCK, HCLS1, HELZ2, HLA-A, HLA-B, HLA-DRB1, HLA-E, ICAM1, IER3, IFI30, IFI35, IFIH1, IFIT3,
IFNGR2, IL10RA, IL13RA1, IL15RA, IL1B, IL1RN, IL27, IL4R, IL6R, IRAK2, IRF1, IRF5, IRF7, IRF9, ITGAX, KCNQ1, LACTB, LAMP1, LAP3, LAPTM5, LCP2, LGALS9, LILRB1, LILRB2, LILRB3,
LILRB4, LILRB5, LITAF, LRP10, LYN, MAN2B1, MAP2K3, MAPKAPK2, METRNL, MGAT1, MMP19, MOB3C, MSC, MVP, MX2, MYO9B, NCF2, NFKB1, NFKB2, NFKBIE, NINJ1, NIPAL4, NOD2, NPL, OAS1,
OAS2, OASL, OGFR, OSCAR, PARP10, PARP12, PARP14, PFKFB3, PIK3AP1, PIK3R5, PILRA, PIM3, PLAUR, PLEKHO1, PLEKHO2, PML, PPP1R18, PRKCD, PSAP, RAB7B, RELB, RHOG, RIPK1, RNF19B, RPS6KA1,
SBNO2, SCPEP1, SECTM1, SIGLEC1, SIGLEC9, SIRPA, SLAMF7, SLC15A3, SLC2A6, SLC43A2, SOCS1, SOCS3, SOD2, SPHK1, SPI1, SPSB1, SQOR, SRC, STAT6, STK40, STX11, STXBP2, SUSD6, TAP1, TCIRG1,
TEP1, THEMIS2, TICAM1, TLR2, TLR4, TLR8, TMBIM1, TMEM127, TNF, TNFAIP2, TNFRSF14, TNFRSF1A, TNFRSF1B, TNFSF10, TNIP1, TOM1, TRAF1, TRIM25, TYMP, TYROBP, UNC93B1, VASP, VAV1, ZC3H12A, ZNFX1
